microRNA set: UGAGGCU
Species: Gallus gallus
Database: miEAA, miRBase Seed family mature

microRNAs (1):
gga-miR-12252-3p
